Relations of Homo sapiens CCSER2 in curated interaction databases, through Pathway Commons

CCSER2 interacts with ACE2 (BioGRID) [PMID 37499664]; AGO2 (BioGRID) [PMID 29395067]; AMOT (BioGRID) [PMID 34079125]; ANK2 (IntAct) [PMID 26496610]; APP (BioGRID) [PMID 21832049]; ATG16L1 (BioGRID) [PMID 37689310]; ATRX (IntAct/BioGRID/HPRD) [PMID 16169070]; BRK1 (BioGRID) [PMID 33961781]; CAPRIN1 (BioGRID) [PMID 29395067]; CDH1 (BioGRID) [PMID 25468996]; CEP128 (IntAct/BioGRID) [PMID 26638075]; CEP135 (BioGRID) [PMID 34079125]; CRADD (IntAct/BioGRID/HPRD) [PMID 16169070]; DCAF4 (BioGRID) [PMID 37689310]; DCTN1 (BioGRID) [PMID 34079125]; DNAJB5 (BioGRID) [PMID 33957083]; DNAJC2 (BioGRID) [PMID 33957083]; DYNC1I2 (BioGRID) [PMID 34079125]; DYNLL1 (BioGRID) [PMID 33961781, 35271311]; DYNLL2 (BioGRID) [PMID 33961781, 35271311]; DYRK2 (IntAct/BioGRID) [PMID 32707033]; EGLN3 (IntAct/BioGRID) [PMID 26972000]; EXOC1 (IntAct/BioGRID) [PMID 17043677, 31413325]; EXOSC8 (BioGRID) [PMID 34133714]; GOLGA1 (BioGRID) [PMID 34079125].
CCSER2 interacts with GTF2H1 (IntAct/BioGRID/HPRD) [PMID 16169070]; HOOK2 (IntAct) [PMID 34882091]; KIFAP3 (BioGRID) [PMID 30217970]; KRT8 (BioGRID) [PMID 34079125]; LZTS2 (BioGRID) [PMID 29395067]; MAP1LC3B (IntAct/BioGRID) [PMID 21900206]; MAPRE1 (BioGRID) [PMID 34079125, 35271311]; MAPRE3 (BioGRID) [PMID 34079125]; MYO6 (IntAct/BioGRID) [PMID 29467281]; NDEL1 (IntAct/BioGRID) [PMID 17043677, 28514442, 31413325, 33961781]; NES (IntAct/BioGRID) [PMID 30021884]; NUP43 (BioGRID) [PMID 37689310]; OCLN (BioGRID) [PMID 34079125]; OFD1 (IntAct/BioGRID/HPRD) [PMID 16169070]; PAFAH1B1 (BioGRID) [PMID 34079125, 37689310]; PAFAH1B2 (IntAct) [PMID 26496610]; PARD3 (BioGRID) [PMID 34079125]; PICALM (BioGRID) [PMID 35271311]; PKHD1 (BioGRID) [PMID 34079125]; PLK4 (BioGRID) [PMID 27872092]; PSMD11 (IntAct/BioGRID/HPRD) [PMID 16169070]; RNF4 (BioGRID) [PMID 29180619]; RNF43 (BioGRID) [PMID 34702444]; RPGRIP1L (IntAct/BioGRID) [PMID 26638075]; SAMD4B (BioGRID) [PMID 29395067].
CCSER2 interacts with SFN (IntAct/BioGRID) [PMID 36931259]; SIRT6 (BioGRID) [PMID 34244565]; SLMAP (IntAct/BioGRID) [PMID 24255178]; STAU1 (BioGRID) [PMID 29395067]; STX1A (IntAct/BioGRID/HPRD) [PMID 16169070]; SYNE3 (BioGRID) [PMID 34079125]; TCEA2 (IntAct/BioGRID/HPRD) [PMID 16169070]; TRIM36 (BioGRID) [PMID 34079125]; UTP4 (BioGRID) [PMID 34079125]; VIM (BioGRID) [PMID 34079125]; VIRMA (BioGRID) [PMID 29507755]; VPS33B (BioGRID) [PMID 29778605]; YWHAB (IntAct/BioGRID) [PMID 36931259]; YWHAE (IntAct/BioGRID) [PMID 36931259]; YWHAG (IntAct/BioGRID) [PMID 28514442, 33961781, 36931259]; YWHAH (IntAct/BioGRID) [PMID 28514442, 33961781, 36931259]; YWHAQ (IntAct/BioGRID) [PMID 28514442, 33961781, 36931259]; YWHAZ (IntAct/BioGRID) [PMID 36931259].